GO term: positive regulation of skeletal muscle fiber differentiation
Species: Rattus norvegicus
Database: Gene Ontology annotations
Description: Any process that activates or increases the frequency, rate or extent of skeletal muscle fiber differentiation.
Identifier: GO:1902811
Synonyms: up regulation of skeletal muscle fiber differentiation; up-regulation of skeletal muscle fiber differentiation; upregulation of skeletal muscle fiber differentiation
Parent terms: is a positive regulation of myotube differentiation; is a regulation of skeletal muscle fiber differentiation; is a positive regulation of skeletal muscle cell differentiation
Regulates: positively regulates skeletal muscle fiber differentiation
Child terms with annotated genes: positive regulation of tongue muscle cell differentiation (2)
Aspect: biological process
Evidence codes: ISO sequence orthology

Genes annotated directly (1):
- Rbm24 (RNA binding motif protein 24): involved in, ISO

Further genes annotated to more specific terms (2):
Cyp26b1, Tbx1
